monoatomic ion channel complex
Homo sapiens, Gene Ontology annotations

A protein complex that spans a membrane and forms a water-filled channel across the phospholipid bilayer allowing selective monoatomic ion transport down its electrochemical gradient.

Identifier: GO:0034702
Parent terms: is a transmembrane transporter complex
Child terms with annotated genes: acetylcholine-gated channel complex (18); ionotropic glutamate receptor complex (41); cation channel complex (229); chloride channel complex (11)
Aspect: cellular component
Evidence codes: IBA biological aspect of ancestor; IDA direct assay; IEA electronic annotation; IMP mutant phenotype; IPI physical interaction; ISS sequence or structural similarity

Genes annotated directly (7):
- LRRC8B (leucine rich repeat containing 8 VRAC subunit B): part of, IMP PMID:28193731; IBA
- LRRC8E (leucine rich repeat containing 8 VRAC subunit E): part of, IMP PMID:28193731; IBA
- LRRC8A (leucine rich repeat containing 8 VRAC subunit A): part of, IDA PMID:24790029; IBA; IEA
- KCNQ1 (potassium voltage-gated channel subfamily Q member 1): part of, IPI with KCNQ5 PMID:24855057
- LRRC8D (leucine rich repeat containing 8 VRAC subunit D): part of, IMP PMID:28193731; IBA
- KCNJ13 (potassium inwardly rectifying channel subfamily J member 13): part of, IPI PMID:9620703
- LRRC8C (leucine rich repeat containing 8 VRAC subunit C): part of, ISS; IBA; IEA

Further genes annotated to more specific terms (287):
CACNB4, ATP5ME, PKD2, CHRNA2, GLRA1, CHRNB2, CHRNB4, CHRNA3, CNTNAP2, CACNA2D3, GRIA3, KCNE5, KCNE3, MT-ATP8, ATP5MC3, ATP5F1C, SCNN1D, KCNJ11, NRN1, GRIA1, CHRNB3, CHRNA6, CHRFAM7A, HSPA2, PTK2B,
ATP5F1A, ATP5PB, ATP2A1, KCNC3, ORAI1, GABRA4, CHRNA5, KCNMB3, UNC79, KCNN1, ATP5MGL, SCN1B, CACNB3, CHRNA4, OLFM3, KCNMA1, AKAP6, KCNH1, KCNE1, CATSPER3, KCNJ3, KCNMB2, CHRND, PDE4D, KCNH4,
CHRNG, KCNG1, CACNA1F, HCN1, ASPH, STX1A, ATP5PF, CNGA1, CACNG7, SESTD1, OLFM2, MICU3, SCN10A, SHISA6, KCNAB3, CALM3, CACNA2D2, SCN4B, CNGA2, CACNG1, SNAP25, ABCB8, NALCN, PTPA, KCNA1,
KCND3, FKBP1A, KCNIP2, ABHD6, MICU1, PKD1L1, CATSPER4, GRIN2B, MCUB, ATP5PO, CNGB3, KCNJ4, AKAP9, CHRNE, KCNJ5, KCNAB1, TRPC4, KCNC1, KCNH2, KCNV2, GLRB, CACNG5, KCNB1, CNIH3, KCNF1,
CHRNA1, KCNJ14, SCNN1B, KCNQ5, CATSPERH, CALM1, KCNIP4, STAC3, GRID2, CNIH2, CALM2, GRID1, GABRB3, PKD1, ATP5F1EP2, DLG2, KCNK6, CHRNA7, KCNIP1, KCNA5, CACNG4, PKD1L3, VWC2L, SACM1L, CACNA1D,
CNGA4, TRPC1, SCNN1G, KCNB2, KCNMB4, CATSPERG, KCNK1, GABRG2, CATSPER1, ATP5F1E, SMDT1, GRIK3, GRIA2, KCNA3, KCNG2, KCND2, CACNA1S, KCNC4, SCN1A, KCNA6, KCNH5, SCN8A, SCN5A, SHISA8, MICU2,
LRRC38, CHRNA10, KCNMB1, UNC80, SCN11A, ATP5MG, KCNS2, KCNK4, HTR3C, KCNQ2, GRIK4, KCNS1, DLG4, CATSPERB, HTR3A, KCNE2, HTR3E, EFCAB9, CATSPER2, SCN3A, BEST2, CASQ2, CACNA1E, SCN4A, CPT1C,
KCNJ6, HCN2, CHRNA9, KCNE4, CACNA1H, CATSPERE, FKBP1B, CACNA1A, CCDC51, TRPC6, KCNV1, KCNA10, KCNQ4, TRPC7, LRRC52, PKD2L1, RYR1, KCNIP3, CACNB2, HTR3B, CHRNB1, GRIN3B, CACNA1C, HCN3, KCNA7,
BEST1, KCNQ3, CATSPERZ, SHISA9, SCN2B, KCNA2, ATP5MJ, DPP6, PDE4B, KCNC2, KCNN4, SCNN1A, TRPC3, MT-ATP6, CATSPERT, CACNB1, KCND1, CACNG6, VWC2, ABCC8, ATP5MC1, KCNA4, CACNA2D1, KCNJ9, OSTM1,
ABHD12, RYR2, KCNS3, HTR3D, RYR3, ATP5F1B, SCN3B, AMIGO1, GRIA4, CACNG2, TRPV5, HCN4, GRIK1, TRPV6, TRPC5, KCNAB2, GLRA3, CACHD1, ATP5F1D, LRRC55, CACNG3, CATSPERQ, GRIN1, ATP5MF, LRRC26,
GRIN3A, CACNA1G, CACNA2D4, ATP5PD, DPP10, ABCC9, GRIK5, STXBP5, CTTN, GRIN2C, CACNA1I, ANO6, ATP5MC2, EPS8, CNGB1, CATSPERD, TRPM4, VAMP2, CLCN7, KCNG4, PRKACA, SCN2A, GRIK2, CACNG8, KCNJ2,
NALF1, CACNA1B, GRIN2A, KCNG3, CNGA3, KCNJ8, MCU, KCNJ16, GRIN2D, SCN7A, SCN9A, ATP5MK
